microRNA set: positive regulation of myoblast proliferation (GO:2000288)
Species: Homo sapiens
Database: miEAA, GO Annotations mature

microRNAs (1):
hsa-miR-199a-5p
